Transcription factor: PRDM2 (PR/SET domain 2)
Species: Homo sapiens
Database: ChEA3, GTEx co-expression library
Content: the 300 genes whose expression follows the factor's most closely across GTEx samples

Co-expressed genes (300):
ASH1L, GPALPP1, CIB1, MED28, PURB, PRRC2B, SERF2, MYDGF, SIL1, ZNHIT1, MPDU1, ARL10, DAD1, ACP2, FUCA2, ARID1B, YIF1A, TMEM208, SMARCC2, PROX2, HINT2, WDR82, RPRD2, TAF10, PDS5B,
POU6F1, ZNF286A, DCAF17, DOP1A, SELENOS, ZNF169, BDP1, TMCO1, TMBIM4, PMS2, SCAI, SURF4, MRPL54, HNRNPUL2, NICN1, TOGARAM1, MARF1, NSD3, BPTF, KMT2A, LAMTOR2, TRMT44, KRTCAP2, KDELR2, HERC1,
SMG1, POLR2L, BRI3, BRD10, SLC39A7, TMED9, UBXN7, SRRM1, CHD8, RPN1, ZNF519, MYCBP2, CLPTM1L, ZNF14, ZC2HC1A, SF3B5, GSTO1, BOD1L1, RRP7BP, CBX7, OGA, CACNB3, ZNF142, ISOC2, BCLAF1,
RNF181, ZNF549, ZNF776, CHD6, GPATCH8, LRRC59, ZNF785, PDIA5, ZC3H6, TOP2B, SEC61G, ZNF721, SHPRH, HACE1, LDB1, RNMT, MTERF4, CHCHD5, TMEM53, LMAN2, EP400, TMED1, ZNF250, CLASP1, SART3,
TUBGCP4, ZNF510, DSTYK, CPSF6, LACTB2, CHID1, CREBBP, TAF4B, POLD4, DDX51, MPHOSPH8, SPEN, PUM2, VPS50, RAB20, EMC7, GSTK1, DECR1, RIF1, ALG3, CEP295, CD63, RAB1A, B4GALT7, DPM3,
SLC38A12, PI4KA, ATXN1, HM13, NECTIN2, NUDCD3, SP4, SMARCA2, NEMF, COMMD4, PSMD9, UBR5, GPRASP1, SSBP2, DAP, ZNF17, TAS2R4, SPCS1, SEC61B, YEATS2, MAP3K4, ROMO1, ZNF425, CHIC1, TST,
TIMM13, SDF4, CMTM8, ZNF594, BRAF, PGAP6, GNPDA2, TTC38, RALGAPA1, EZH1, BICRAL, NEURL4, DDT, KDM3B, ZNF783, CDK13, FAM174C, ZFP62, NLGN2, ZFP30, KAT6B, RTF1, ZNF471, HSD17B10, COPE,
RBSN, PELI3, FAM177A1, KMT2C, IPCEF1, UNKL, UPF3B, CEP68, HIVEP2, ATRX, LBX2-AS1, ACAA1, CYB5A, VKORC1, HMGCL, SEC61A1, SCAND1, TMED7, DOCK3, TAS2R5, ARF4, ANGEL2, JMY, ZNF418, EVA1A,
SMCO4, DYRK1A, TNPO2, DNAJB11, PUM1, EPC1, MIR600HG, POP5, TCERG1, DERL2, STARD10, COA4, ECHS1, ZNF337, LY86-AS1, CRLS1, DNAJC1, ZNF517, RGS3, SURF1, ZBTB4, SPR, TSC1, MAPK8, ZC3H12B,
C1GALT1C1, ACAA2, ERCC3, TUFM, R3HDM1, ARSA, U2SURP, PCBD1, KMT2E, PRDX4, CTSD, FBXO11, TMEM258, FNBP1, YIPF3, TMEM256, RBFOX2, CARF, SRPRB, USP49, CLSTN1, TXNDC12, MTHFS, MGMT, SLC38A10,
ERP44, CERS2, EPM2AIP1, PSENEN, GLMN, YTHDC1, SLC50A1, SDSL, ZNF236, ZNF248, LINC02210, P4HB, GIPC2, BRWD1, ATL1, HNRNPA1L2, FBXW7, SENP5, ADI1, C1orf53, ORC4, ZNF529, ZFYVE9, ABHD2, CCSAP,
TMEM120A, CPLANE1, KIAA1549L, PSIP1, CYB561D2, HERC2, PIK3C3, HECW1, PAK1, SSR4, MGST1, SMIM12, FAH, SEC13, ANKRD13C, SNHG21, NCLN, GNG5, DHRSX, ZNF791, SCP2, EPHA4, LINC00543, GPR39, ZBTB26
